# Parasitemia

Organism: Homo sapiens
Source: Harmonizome dataset DisGeNET Gene-Disease Associations
Set type: disease
Association: gene-disease associations curated from genetic association studies
Measurement: genetic association by data aggregation from genome-wide association and other genetic association studies

Genes (134):
- EIF5A (eukaryotic translation initiation factor 5A)
- TLR9 (toll like receptor 9)
- CSF2 (colony stimulating factor 2)
- APOE (apolipoprotein E)
- CD34 (CD34 molecule)
- AHR (aryl hydrocarbon receptor)
- ACTBL2 (actin beta like 2)
- MECP2 (methyl-CpG binding protein 2)
- B3GAT1 (beta-1,3-glucuronyltransferase 1)
- TNF (tumor necrosis factor)
- HAMP (hepcidin antimicrobial peptide)
- IL1B (interleukin 1 beta)
- IL12B (interleukin 12B)
- SEA (S13 erythroblastosis (avian) oncogene homolog)
- PDCD1LG2 (programmed cell death 1 ligand 2)
- CTSC (cathepsin C)
- POTEM (POTE ankyrin domain family member M)
- ACTG2 (actin gamma 2, smooth muscle)
- MIF (macrophage migration inhibitory factor)
- ACOT7 (acyl-CoA thioesterase 7)
- IL6 (interleukin 6)
- SLC2A10 (solute carrier family 2 member 10)
- ERCC8 (ERCC excision repair 8, CSA ubiquitin ligase complex subunit)
- HSD11B1 (hydroxysteroid 11-beta dehydrogenase 1)
- CLU (clusterin)
- VPS11 (VPS11 core subunit of CORVET and HOPS complexes)
- LTA (lymphotoxin alpha)
- MYDGF (myeloid derived growth factor)
- ACTG1 (actin gamma 1)
- IDE (insulin degrading enzyme)
- IL17A (interleukin 17A)
- DNAJC5 (DnaJ heat shock protein family (Hsp40) member C5)
- ATR (ATR checkpoint kinase)
- CD44 (CD44 molecule (IN blood group))
- HSPA9 (heat shock protein family A (Hsp70) member 9)
- ABCB6 (ATP binding cassette subfamily B member 6 (LAN blood group))
- RPS12 (ribosomal protein S12)
- IL10 (interleukin 10)
- HAVCR2 (hepatitis A virus cellular receptor 2)
- TLR4 (toll like receptor 4)
- MPO (myeloperoxidase)
- ENOSF1 (enolase superfamily member 1)
- DHFR (dihydrofolate reductase)
- NRSN1 (neurensin 1)
- CXCR3 (C-X-C motif chemokine receptor 3)
- CBLL2 (Cbl proto-oncogene like 2)
- FCGR2B (Fc gamma receptor IIb)
- FCGR2C (Fc gamma receptor IIc (gene/pseudogene))
- TPPP (tubulin polymerization promoting protein)
- SMPD1 (sphingomyelin phosphodiesterase 1)
- LY6E (lymphocyte antigen 6 family member E)
- TLR2 (toll like receptor 2)
- ICOS (inducible T cell costimulator)
- COL4A5 (collagen type IV alpha 5 chain)
- FCGR3A (Fc gamma receptor IIIa)
- IL17RC (interleukin 17 receptor C)
- CD36 (CD36 molecule (CD36 blood group))
- IL17D (interleukin 17D)
- TM7SF2 (transmembrane 7 superfamily member 2)
- MYD88 (MYD88 innate immune signal transduction adaptor)
- HDGFL2 (HDGF like 2)
- HBB (hemoglobin subunit beta)
- IL27 (interleukin 27)
- MVD (mevalonate diphosphate decarboxylase)
- ANXA7 (annexin A7)
- PKLR (pyruvate kinase L/R)
- CD14 (CD14 molecule)
- IL4 (interleukin 4)
- FHL5 (four and a half LIM domains 5)
- PLXNA2 (plexin A2)
- TSPO (translocator protein)
- RAG2 (recombination activating 2)
- CRP (C-reactive protein)
- VEGFA (vascular endothelial growth factor A)
- FCGR3B (Fc gamma receptor IIIb)
- RAP2A (RAP2A, member of RAS oncogene family)
- CXCL10 (C-X-C motif chemokine ligand 10)
- PIK3CG (phosphatidylinositol-4,5-bisphosphate 3-kinase catalytic subunit gamma)
- CCR5 (C-C motif chemokine receptor 5)
- METAP1 (methionyl aminopeptidase 1)
- SMN2 (survival of motor neuron 2, centromeric)
- CHRM3 (cholinergic receptor muscarinic 3)
- HTN3 (histatin 3)
- CD28 (CD28 molecule)
- MT-CO1 (mitochondrially encoded cytochrome c oxidase I)
- ATAD1 (ATPase family AAA domain containing 1)
- RAG1 (recombination activating 1)
- ANGPT1 (angiopoietin 1)
- IFNG (interferon gamma)
- CASP1 (caspase 1)
- SMN1 (survival of motor neuron 1, telomeric)
- PRKN (parkin RBR E3 ubiquitin protein ligase)
- RABGEF1 (RAB guanine nucleotide exchange factor 1)
- MUL1 (mitochondrial E3 ubiquitin protein ligase 1)
- SERPINA3 (serpin family A member 3)
- HLA-B (major histocompatibility complex, class I, B)
- SYVN1 (synoviolin 1)
- CHP1 (calcineurin like EF-hand protein 1)
- RAP1A (RAP1A, member of RAS oncogene family)
- ADAM7 (ADAM metallopeptidase domain 7)
- CD9 (CD9 molecule)
- ABO (ABO, alpha 1-3-N-acetylgalactosaminyltransferase and alpha 1-3-galactosyltransferase)
- ARG1 (arginase 1)
- TMED2 (transmembrane p24 trafficking protein 2)
- CSH1 (chorionic somatomammotropin hormone 1)
- HIF1A (hypoxia inducible factor 1 subunit alpha)
- CCL2 (C-C motif chemokine ligand 2)
- RECQL4 (RecQ like helicase 4)
- LOC105371045
- SLCO2B1 (solute carrier organic anion transporter family member 2B1)
- ERFE (erythroferrone)
- CD81 (CD81 molecule)
- TLR6 (toll like receptor 6)
- PNP (purine nucleoside phosphorylase)
- IL23A (interleukin 23 subunit alpha)
- TERF2IP (TERF2 interacting protein)
- CSH2 (chorionic somatomammotropin hormone 2)
- UBAP1 (ubiquitin associated protein 1)
- FLT3LG (fms related receptor tyrosine kinase 3 ligand)
- TNFSF13B (TNF superfamily member 13b)
- G6PD (glucose-6-phosphate dehydrogenase)
- IFNA13 (interferon alpha 13)
- PPP1R14B (protein phosphatase 1 regulatory inhibitor subunit 14B)
- CYP2B6 (cytochrome P450 family 2 subfamily B member 6)
- ANGPT2 (angiopoietin 2)
- CD40 (CD40 molecule)
- BSG (basigin (Ok blood group))
- IL1A (interleukin 1 alpha)
- CD55 (CD55 molecule (Cromer blood group))
- IFNA1 (interferon alpha 1)
- NLRP3 (NLR family pyrin domain containing 3)
- TP53 (tumor protein p53)
- FCGR2A (Fc gamma receptor IIa)
- ICAM1 (intercellular adhesion molecule 1)

Link: https://www.disgenet.org/browser/0/1/0/C0242723
